# ac (achaete)

Organism: Drosophila melanogaster
Source: GTRD 18.06
Method: at least one ChIP-seq meta-cluster of the factor in the promoter, -1000 to +100 bp from the transcription start site

Bound genes (43):
CG14762 smp-30 mir-4981 CG18132 TRAM jvl Alg3 ph-p NimC4 Dtg Chro Hsp83 Toll-7 Lk6 Art3 lncRNA:CR44339 CBP asRNA:CR44512 insb CG14100 mRpS10 Pal1 eIF2Bbeta mRpL41 bves
lncRNA:CR42794 InR lncRNA:TS2 Ugalt Pdrg1 org-1 Ssl1 stet Amun prtp CG8079 lncRNA:CR45643 Stt3A halo cpo CG14965 sp3 lncRNA:CR31840
